Gene signatures from one study
Organism: Homo sapiens
Source: MSigDB 2026.2.Hs, chemical and genetic perturbations
Publication: Requena D et al., PMID 39738196

Fibrolamellar carcinoma (FLC) is a liver cancer of adolescents and young adults characterized by increased PKA activity. We performed a multi-omics study of 1,412 tumor-normal paired liver samples from cohorts of patients with FLC, hepatoblastoma (HBL), intrahepatic cholangiocarcinoma (iCCA), and hepatocellular carcinoma (HCC), including ribosomal RNA-depleted whole-transcriptome RNA-seq samples sequenced on Illumina NextSeq and HiSeq platforms. Using differential expression analysis, we identified genes with a consistent variation trend across samples, defining the fibrolamellar carcinoma signature, hepatoblastoma signature, hepatocellular carcinoma signature, and the intrahepatic cholangiocarcinoma signature. Comparing these transcriptomic gene signatures, we identified 114 genes that were consistently upregulated only in the FLC signature and not in the other signatures; this set was designated as fibrolamellar carcinoma exclusive up. Pathway enrichment analysis using GSEA, PADOG, and CAMERA confirmed that this gene set is consistently enriched across FLC datasets, but not in HBL, iCCA, or HCC.

REQUENA_FIBROLAMELLAR_CARCINOMA_EXCLUSIVE_UP
Genes consistenly up-regulated in Fibrolamellar Hepatocellular Carcinoma across independent datasets. Source: Supplementary Table 3. Transcriptomic FLC Signature. dbGAP accession: phs003643.v1.p1.
101 genes: CCDC169, LINC01426, RAMACL, MBOAT4, C10orf90, STXBP5-AS1, TGFBR1, FBXL21P, SNORA80B, ARL2BP, NME5, ERBB2, AGA, LINC03121, INSL4, SNORA26, RMST, REG1B, NLGN1, LINC02188, GUCY2C, TNRC6C, ARHGAP36, IRF4, TMEM273, ABCA12, ELL3, SLC25A48, LINC01235, PRAMEF8, OTUD7A, PCDHGA8, ARHGAP11B, EGF, NEXMIF, SLCO5A1, HACD1, KCNQ3, GAPLINC, ACKR3, HAPLN1, KCNJ6, GRM7, ITGA7, ZC3HAV1, ZSCAN9, GPRIN3, SLC16A14, CATSPERB, HHIPL2, SACK1A, DLGAP1-AS3, NKX1-2, GALNTL6, SPTSSA, BBS2, DNAAF1, HCN1, HAVCR1, SMIM31, SCAT8, ESYT3, PCDHGB1, ENSG00000287225, CYSTM1, PKD1L2, ARPP21, LNCMB2, EYS, GOLGA2P11, CALCA, FBXO39, MUC5B, PBX1, DYDC2, H2BC11, VSIG1, TARID, CIBAR1-DT, PAK3, MRAP2, GLYATL1-AS1, ST6GALNAC5, DDIT4L, SLCO1C1, OAT, AKAP12, BCYRN1, C1QTNF1-AS1, PRAMEF14, PDE10A, UNC5D, PCSK1, LPAR3, EVA1A-AS, PTPRM, SPX, BAG2, KCNH5, LINC02732, OPHN1

REQUENA_FIBROLAMELLAR_CARCINOMA_MARKERS_UP
Genes consistenly up-regulated in Fibrolamellar Hepatocellular Carcinoma across independent datasets. Fibrolamellar carcinoma (FLC) is a liver cancer of adolescents and young adults characterized by increased PKA activity. We performed a multi-omics study of 1,412 tumor-normal paired liver samples from cohorts of patients with FLC, hepatoblastoma (HBL), intrahepatic cholangiocarcinoma (iCCA), and hepatocellular carcinoma (HCC), including ribosomal RNA-depleted whole-transcriptome RNA-seq samples sequenced on Illumina NextSeq and HiSeq platforms. Using differential expression analysis, we identified genes with a consistent variation trend across samples, defining the fibrolamellar carcinoma signature, hepatoblastoma signature, hepatocellular carcinoma signature, and the intrahepatic cholangiocarcinoma signature. Comparing these transcriptomic gene signatures, we identified genes consistently upregulated only in the FLC signature and not in the other signatures. The top 35 genes with the largest fold changes and 100% consistency were designated as the fibrolamellar carcinoma markers up. Pathway enrichment analysis using GSEA, PADOG, and CAMERA confirmed that this gene set is consistently enriched across FLC datasets, but not in HBL, iCCA, or HCC. Source: Supplementary Table 3. Transcriptomic FLC Signature. dbGAP accession: phs003643.v1.p1.
35 genes: ACKR3, AGA, AKAP12, ARPP21, BBS2, C10orf90, CALCA, CATSPERB, CYSTM1, ERBB2, GPRIN3, GUCY2C, HAVCR1, IRF4, ITGA7, LPAR3, MRAP2, MUC5B, OAT, OPHN1, PAK3, PBX1, PCSK1, PDE10A, PTPRM, REG1B, SACK1A, SLC16A14, SPTSSA, SPX, TGFBR1, TMEM273, TNRC6C, UNC5D, VSIG1

REQUENA_FIBROLAMELLAR_CARCINOMA_SIGNATURE_UP
Genes consistenly up-regulated in Fibrolamellar Hepatocellular Carcinoma across independent datasets. Fibrolamellar carcinoma (FLC) is a liver cancer of adolescents and young adults characterized by increased PKA activity. We performed a multi-omics study of 1,412 tumor-normal paired liver samples from cohorts of patients with FLC, hepatoblastoma (HBL), intrahepatic cholangiocarcinoma (iCCA), and hepatocellular carcinoma (HCC), including ribosomal RNA-depleted whole-transcriptome RNA-seq samples sequenced on Illumina NextSeq and HiSeq platforms. Using differential expression analysis, we identified 287 upregulated and 406 downregulated genes with a consistent variation trend across FLC samples. The upregulated genes were designated as the fibrolamellar carcinoma signature up. Pathway enrichment analysis using GSEA, PADOG, and CAMERA confirmed that this gene set is consistently enriched across FLC datasets, but not in HBL, iCCA, or HCC. Source: Supplementary Table 3. Transcriptomic FLC Signature. dbGAP accession: phs003643.v1.p1.
270 genes: AACS, ABCA12, ACKR3, ADAM12, AGA, AGR2, AKAP12, ANKRD29, AP1S3, ARG2, ARHGAP11B, ARHGAP36, ARL2BP, ARPP21, AURKA, B3GNT5, BAG2, BBS2, BCYRN1, BDKRB2, BDNF, C10orf90, C1QTNF1-AS1, CA12, CALCA, CAPN6, CASC15, CASTOR3P, CATSPERB, CCDC169, CD34, CDCA7, CDH13, CDH17, CENPI, CENPL, CFAP263, CHRNA5, CIBAR1-DT, COCH, COL11A1, COL15A1, COL4A1, CORIN, CPE, CPLX2, CRACDL, CREB3L1, CYDAER, CYP19A1, CYSTM1, DCDC2, DDIT4L, DGKI, DIO2, DIPK2B, DKK2, DKK4, DLGAP1-AS3, DNAAF1, DNAJC6, DNER, DRC11, DUSP4, DUXAP9, DYDC2, EBF1, EBF3, ECT2, EDA2R, EGF, ELL3, ENSG00000287225, ERBB2, ERMP1, ERVMER34-1, ESYT3, ETV1, EVA1A-AS, EYS, FA2H, FAM167A, FAM81A, FBXL18, FBXL21P, FBXO39, FDCSP, FHDC1, FLVCR1, FLVCR1-DT, FOXQ1, FZD10, GALNT7, GALNTL6, GAPLINC, GJC1, GLYATL1-AS1, GNA12, GNAL, GNAZ, GNG4, GOLGA2P11, GOLGA2P7, GOLM1, GPD1L, GPRIN3, GRAMD1B, GRM7, GSN, GUCY2C, GULP1, H2AC11, H2BC11, HACD1, HAPLN1, HAVCR1, HCN1, HHIPL2, HOXD8, IGF2BP3, IL17D, INSL4, IQCE, IQGAP3, IRF4, ITGA2, ITGA7, KCNH5, KCNJ6, KCNK9, KCNQ3, KCNU1, KIAA1549, KIF21B, KIF24, KIF26B, LAMA3, LCAL1, LDHB, LINC00857, LINC01235, LINC01426, LINC02188, LINC02732, LINC03121, LNCAROD, LNCMB2, LPAR3, LPCAT1, LPL, LSAMP, LYPD1, MBOAT4, MCTP2, MCU, MECOM, MKLN1-AS, MN1, MRAP2, MUC13, MUC5B, NEB, NEXMIF, NKX1-2, NLGN1, NME5, NOVA1, NOX4, NQO1, NRXN3, NT5C3A, NTM, OAT, OLFML2A, OPHN1, ORC1, OSBPL3, OTUD7A, PAEP, PAK3, PARPBP, PART1, PBK, PBX1, PCDHGA8, PCDHGB1, PCDHGB2, PCSK1, PDE10A, PDE1C, PDE3A, PDE4D, PDE7B-AS1, PDGFA, PDGFRL, PGAP4, PHEX, PKD1L2, PLEKHA8, PLEKHH1, PLPPR4, PLVAP, PLXDC1, PODXL, PPP1R3D, PRAMEF14, PRAMEF8, PTPRM, PURPL, RAMACL, REG1B, RGS17, RHOF, RMST, RPGRIP1L, SACK1A, SCAT8, SCG2, SDCBP2, SLC16A14, SLC25A48, SLC26A7, SLC26A9, SLC35G2, SLC6A8, SLCO1C1, SLCO2A1, SLCO5A1, SMIM31, SNORA26, SNORA80B, SPATS2, SPINK5, SPIRE1, SPTSSA, SPX, SRGAP1, ST6GALNAC5, STRIP2, STXBP4, STXBP5-AS1, TARID, TC2N, TESC, TGFBR1, TGM3, THY1, TMEM144, TMEM163, TMEM273, TNFSF4, TNRC6C, TPM4, TRIM31, TRINGS, TRPC6, UBE2T, UCHL1, ULBP3, UNC5D, USP54, VCAN, VLDLR, VSIG1, ZC3HAV1, ZFP69B, ZNF382, ZNF385D, ZNF703, ZSCAN9

REQUENA_INTRAHEPATIC_CHOLANGIOCARCINOMA_MARKERS_UP
Genes consistenly up-regulated in Intrahepatic Cholagiocarcinoma across independent datasets. Fibrolamellar carcinoma (FLC) is a liver cancer of adolescents and young adults characterized by increased PKA activity. We performed a multi-omics study of 1,412 tumor-normal paired liver samples from cohorts of patients with FLC, hepatoblastoma (HBL), intrahepatic cholangiocarcinoma (iCCA), and hepatocellular carcinoma (HCC), including ribosomal RNA-depleted whole-transcriptome RNA-seq samples sequenced on Illumina NextSeq and HiSeq platforms. Using differential expression analysis, we identified genes with a consistent variation trend across samples, defining the fibrolamellar carcinoma signature, hepatoblastoma signature, hepatocellular carcinoma signature, and the intrahepatic cholangiocarcinoma signature. Comparing these transcriptomic gene signatures, we identified genes consistently upregulated only in the iCCA signature and not in the other signatures. The top 47 genes with the largest fold changes and 100% consistency were designated as the intrahepatic cholangiocarcinoma markers up. Pathway enrichment analysis using GSEA, PADOG, and CAMERA confirmed that this gene set is consistently enriched across iCCA datasets, but not in FLC, HBL, or HCC. Source: Supplementary Table 7. Transcriptomic signatures of HBL, iCCA, and HCC. dbGAP accession: phs003643.v1.p1.
47 genes: ABCC1, C19orf33, CANT1, CAPN2, CEACAM5, CLIC1, COL17A1, DCTPP1, DDR1, ESRP1, G6PC3, GIT1, GOLPH3L, GRB7, HMGN4, ITGA3, ITPR3, KRT20, LY6D, MSLN, MST1R, MVP, MYO5C, NCK2, NEURL3, NFE2L3, PYCARD, RHBDF2, S100A2, SIPA1L3, SLC75A1, SMIM22, SNAP25, SPINT1, SPRING1, STX6, SYNGR2, TAGLN2, TAX1BP3, TMEM184B, TMPRSS4, TMSB10, TRIP10, TSPO, YBX3, YKT6, ZPLD1

REQUENA_INTRAHEPATIC_CHOLANGIOCARCINOMA_SIGNATURE_UP
Genes consistenly up-regulated in Intrahepatic Cholagiocarcinoma across independent datasets. Fibrolamellar carcinoma (FLC) is a liver cancer of adolescents and young adults characterized by increased PKA activity. We performed a multi-omics study of 1,412 tumor-normal paired liver samples from cohorts of patients with FLC, hepatoblastoma (HBL), intrahepatic cholangiocarcinoma (iCCA), and hepatocellular carcinoma (HCC), including ribosomal RNA-depleted whole-transcriptome RNA-seq samples sequenced on Illumina NextSeq and HiSeq platforms. Using differential expression analysis, we identified 760 upregulated and 1082 downregulated genes with a consistent variation trend across iCCA samples. The upregulated genes were designated as the intrahepatic cholangiocarcinoma signature up. Pathway enrichment analysis using GSEA, PADOG, and CAMERA confirmed that this gene set is consistently enriched across iCCA datasets, but not in FLC, HBL, or HCC. Source: Supplementary Table 7. Transcriptomic signatures of HBL, iCCA, and HCC. dbGAP accession: phs003643.v1.p1.
751 genes: FUT2, IQGAP3, MIA, SLC4A3, ZNF204P, H2BC19P, S100A11, SCTR-AS1, NUP93, TCF3, RPGRIP1L, AQP5, COL17A1, EVC2, MKLN1-AS, LINC00511, SPATA17, TAF6, UCHL1, CDC20, TEDC2, CDCA2, ADORA1, GPSM2, PAK4, IFT56, HMGN4, THY1, LINC00460, ARHGEF39, C5orf46, MMP14, STYK1, SPDEF, RAB38, OLFML2B, LINC00665, CDR2L, CEP126, CAPN2, STX6, KIF24, GOLPH3L, PDZK1IP1, RAVER1, ASPHD1, LINC03124, ALDOA, LINC01836, MILIP, TMEM65, FOXL1, PCYOX1L, H4C8, SCIN, PTGES, FAM81A, OLFML2A, CPNE7, CDCA7, SCNM1, SNHG4, SYNGR2, MVP, GJB4, RUNDC3A, MST1R, TFAP2A, ANKRD13B, SPINDOC, ENSG00000283674, KAZALD1, PRR36, MAGED4B, CDKN2A, RP9P, PRRX2, LGALS7B, GPX8, B3GNT5, SPECC1, EPCAM, COL4A2, CTTNBP2NL, GINS3, ESM1, INTS8, TOP6BL, UBE2Z, HROB, PRTFDC1, PAK6, PMEPA1, SLC52A2, GAL3ST4, CLSPN, PLCD3, MLLT11, HOXA13, NRAV, ARHGEF16, ELOVL7, DNAJC9, KCNJ11, NCAPD2, DLGAP5, KIAA1549L, H2AC25, AFAP1, SANBR, BCAN-AS1, RASGEF1A, ABCC4, COL15A1, TRIM16, KIF18A, INPP5J, CCDC74B, TAGLN2, NCK2, ASNS, CD34, RNF24, MMP12, PARPBP, CBR3, FABP6, ACLY, POC5, BLM, COL4A1, TPGS2, ADAMTS12, SLC2A5, ESRP1, LRRC56, TLDC2, B3GNT3, DBN1, BUB1B, YBX3, ABCC1, CDH11, TUBA1B, PPP1R14C, PTP4A3, YJEFN3, YWHAH, ARSI, PTPDC1, COMP, RAB3B, HAGLR, TIGD1, ZNF669, CACNB3, RSPH1, CDK4, UPK3A, SPRING1, CARMIL1, LINC02889, TGFB2, ZPLD1, FBXL19, C8orf33, NRM, CXCL5, NECTIN4, ZNF607, ABR, TFCP2L1, FOXJ1, VPS37C, CKLF, PLPP2, SFRP4, NKILA, CHEK1, CENPF, RHBDL2, AAGAB, TRIP13, LRP8, PAEP, CD58, BEX2, VPS72, INHA, CNNM1, CEP89, XXYLT1, PPP2R2C, NOX4, KCNMB2-AS1, NR2C2AP, BCL2L15, PCGF2, POU2AF3, CYB561, ZNF251, NHSL3, KRT15, SPINT1-AS1, NES, PYCARD, CDCA3, SERPINB5, SSR2, CKMT2, LCMT1, CDC25C, TUBB3, CSTPP1, CEACAM5, H2AZ1, SHISA9, SACK1H, TAX1BP3, TSPAN15, HOXB5, ITPR3, GLB1L2, HAGHL, PPP1R37, RNFT2, ADAM12, DCTPP1, SPDL1, DUXAP8, SLC6A6, DPEP1, USH1C, CAVIN3, LINC02298, CDT1, PLK1, VGLL1, NOTCH3, SLC75A1, MACROH2A1, LIN9, POLQ, SKA3, MEOX2-AS2, SLC35F2, ARNT2-DT, NFE2L3, MYO5C, PLEKHG4B, SPA17, LY6D, ADAMDEC1, LINC03040, CNOT6, COL11A1, GALNT12, GTSE1, SYT11, APLP1, RIMKLA, LEMD1, PTTG1, MTMR11, TULP3, IL20RA, JRKL, WDR62, PYGO2, COL1A2, CTHRC1, HMGA1, PFKP, TYRO3, ABO, ITGB4, KRT6B, TONSL, SFN, CHD3, MED22, PRC1, HMGA2, HOXB13, ECT2, PLEKHS1, DENND3-AS1, MYBL2, SORT1, PKM, GRB7, DKK1, IGF2BP1, RUSC1, TMEM132A, CHRNA7, FBXL18, COCH, FKBP10, PLEKHG4, ILF2, FANCE, LRRC37B, FZD2, C12orf75, PPP1R1B, ARHGEF2, FAM241B, COG2, BICD1, POF1B, DCLRE1C, CIB2, DYRK2, TOP2A, PMAIP1, TFAP2C, GTPBP2, POGK, KIF11, UGT8, TSPO, B3GALT4, MTCL2, KMT2E-AS1, OBSCN, MTHFD1L, DNER, MAFG, SLC52A3, FKBP9, TEX9, MYB, ENSG00000285043, EHMT2, CCDC191, CS, CTXN1, LINC00370, ZNF321P, ABI2, AFAP1-AS1, RFLNA, KCNH2, FLNA, LINC01123, CRYBG2, CASP2, LETM2, CRACDL, TMED3, PPP1R9A, OXTR, SLC22A15, STK39, RHNO1, N4BP3, CELSR3, SRRM3, LAMP5, MIRLET7BHG, ARMC9, RTKN2, BIK, SOX9, RAD51, PRAME, DEGS2, CFAP119, B3GALNT1, S100A2, TICRR, NEK2, FUBP1, TNFSF15, NEURL3, SALL2, NALF2, MDK, EFNA4, NCAPH, RPL23AP7, BUB1, MAPK13, PCSK1N, CKMT1A, ANXA2, PIAS3, TMEM200A, DEPDC1B, RASAL1, TMPRSS4, NT5DC2, DLG3, ADRA2C, AP1S3, C2orf15, OSBPL3, SMPDL3B, MFGE8, TTC39A, LAMB1, PITX1, ZNF775, PLAU, IQCE, CST6, TMEM178B, LEF1, PYGB, TLCD5, MFSD6, LINC02331, PIERCE1, ABCB9, GJB5, LINC00992, TNFAIP6, NALF1, MROH1, NEK11, C19orf33, LINC01436, EXO1, BDKRB1-AS1, ZC2HC1A, YWHAZ, NPHP1, FOXM1, MACIR, ZBTB12, GBA1LP, KLC3, AACS, PDE1C, C20orf204, CCNB1, SPACA6, EZH2, CDK16, SOX4, TRIM59, B4GALNT4, ZDHHC13, BIRC5, SULT2B1, NABP2, SULF1, COL22A1, DYNLT2B, PDX1, CHAF1B, H2BC8, ITGA2, SIM2, TGFA, ANKS6, SLC45A4, TMEM151A, SACK1B, CTSV, C4orf46, ZIC2, SINHCAF, CALCB, PDLIM7, PRIM2, SLC4A11, PIMREG, IL17RD, C2orf81, MISP, CANT1, TRIM45, SHCBP1, SPOCK1, RNF145, NTM, SLC29A2, ZNF213, KCNF1, GALNT3, ASF1B, CHRNA5, SLC9D1, MCOLN3, OIP5, ANKRD27, PRSS16, TMSB10, SPINT1, RARG, CLIC5, PRSS21, JAG1, INAVA, LPAR2, MYO1A, FBF1, IQANK1, RMI2, ZDHHC8BP, LRRN2, CETN2, DDX11, ARHGAP39, HOXB8, GULP1, EPHB2, PLCH1, MMP10, TARBP1, TMC7, KIAA1614, ADAMTS16, MMP11, OVOS2P, HOXB9, JAG2, RAB6B, CENPA, MFAP2, LMNB2, CDH17, GPRIN1, CLIC3, CASC15, TRIM31, RHBDF2, FIBCD1, TMEM184B, IGSF3, ANLN, VANGL2, SEC14L6, MAPK15, ZBED2, FNDC10, MSLN, LINC02981, LINC01106, ELOVL1, CCDC74A, DUSP18, DSG3, PDLIM4, STK32A, TRIM11, STRA6, LRP10, ATP2C2, FAP, DNAAF11, SLC6A9, ARFGEF3, ZNF888, PEA15, MYEF2, MTFR2, NDE1, UBE2C, DNAAF4, TESMIN, NXPH4, C6orf132, PCNX2, GIPR, MCM3, ORC1, KRT16, SFRP2, MAPK8IP2, LYPD3, TUFT1, UPK3B, SERPINH1, ZNF300, PSORS1C1, KIF2A, YKT6, EPN3, H3C6, SPSB2, EPHA10, COL10A1, PDPN, NIBAN2, NPB, GALNT10, DNAL4, ETV4, B4GALNT2, CLIC1, FUT4, PVT1, SLC7A11, MKI67, KIF23, BAIAP2L2, FAM187A, PLP2, LRRC1, SAPCD2, SLC44A3-AS1, RAD54L, ORAI2, FERMT1, ADORA2B, AP4M1, ITGA3, MNX1, HOXA10, ANKRD52, TTLL1, LOXL2, PTPN14, LIMK1, GPR35, PAQR4, ENPP5, LRRC49, TMEM265, CCT6A, WDR54, TACC3, SH2D3A, SEZ6L2, FHDC1, GOLGA2P7, MYOF, NCAPG2, CREB3L1, YEATS2, S100A6, BOLA2-SMG1P6, TNNT1, PAFAH1B3, TMEM72, HOXB7, PSMC3IP, CDCA8, TPM4, SLC6A8, LRRC14, H3C10, TCTN2, RAN, MDFI, IRAK1, SMIM22, DSCC1, C3orf52, COXFA4L3, NDRG3, CAPG, PAX8, CEP55, SUCO, MPZL1, ILDR1, CDH3, TPM2, IKBKE, PNMA1, HTRA3, CRABP2, POLA1, MUC13, ARHGEF38, KLK6, TPBG, OVOL2, TMC5, BLACAT1, ZNF239, SNAP25, SIPA1L3, TMEM54, DAGLA, KIF20A, ANO9, OSCP1, DDR1, TMEM231, IGF2BP3, BARX2, KRT20, FBXL2, TPD52L2, GIT1, PPP1R14D, GPRIN2, FGD1, LYPD6, FBXO32, ANKRD18B, CKS1B, LYPD1, SLC35E4, KCTD17, SPATA33, TINAG, SLC26A9, CACNG4, KIF2C, IGFBPL1, DSTNP2, DUBR, CCNF, PRR15, CKMT1B, TRIM7, TRIP10, PKMYT1, ARL2, G6PC3, CDCA5, CBX2, METTL9, CLSTN1, GIHCG, RHOV, CD248, JHY, BMP8B, TMEM163, OXCT1, SP6, MAPRE1, TNFRSF18, SEMA3E, CASC9, PKP3, S100A10, SPC24, ENTPD2, CCNB2, KRT80, PTHLH, SDR16C5, PRR7, NEFL, NELFE, LINC01559, AGBL3, DIAPH3, LCAL1, CCNE1, NICOL1, STIL, P3H4
